GO term: metanephric DCT cell differentiation
Species: Homo sapiens
Database: Gene Ontology annotations
Description: The process in which relatively unspecialized cells acquire specialized structural and/or functional features that characterize the distal convoluted tubule cells of the metanephros as it progresses from its formation to the mature state.
Identifier: GO:0072240
Synonyms: metanephric distal convoluted tubule cell differentiation
Parent terms: is a DCT cell differentiation; part of metanephric distal convoluted tubule development
Aspect: biological process
Evidence codes: IEA electronic annotation; ISS sequence or structural similarity

Genes annotated directly (1):
- POU3F3 (POU class 3 homeobox 3): involved in, ISS; IEA
